# mucus

Organism: Homo sapiens
Source: Harmonizome dataset GeneRIF Biological Term Annotations
Set type: biological term
Association: gene-biological term associations from literature-supported statements describing functions of genes
Measurement: association by literature curation

Genes (47):
CHRNA7, MMP9, OLFM4, TNF, SLC26A4, NEU1, NRG1, MUC5AC, MAPK13, F2RL1, CFTR, MAPK1, C5AR1, CLCA1, NOTCH1, AQP8, IL13, HMOX1, OBP2A, CAMP, PRG2, MMP8, SCNN1B, IL6, TP53,
VAMP8, MUC4, AQP5, IL9, S100A8, C3AR1, FOXA2, TRPV1, CXCR4, S100A9, MUC1, DEFB4A, ADORA2B, EGFR, TRPV4, MUC2, STAT6, MUC5B, GAD1, IL13RA2, IKBKB, TRPM8
